Factor: STAT1 (signal transducer and activator of transcription 1) (part 7 of 9)
Species: Homo sapiens
Database: GTRD 20.06
Method: at least one ChIP-seq meta-cluster of the factor in the promoter, -1000 to +100 bp from the transcription start site

Bound genes, continued:
AC096536.2, HSPA4, ENSG00000240216, ENSG00000246263, ENSG00000258114, PDCD6, MIR616, THBS2, MYT1L, SSR3, BZW1-AS1, FCN1, ZHX2, TMEM123, MAGEH1, RPS23P3, AC134772.1, LOC101927344, AKIRIN2, GPC2, AL355607.1, ENSG00000212978, AXIN1, ARHGAP32, SLC8A2,
RBM47, ENSG00000244239, ENSG00000242444, HPRT1, ENSG00000227398, C1GALT1C1L, CAPRIN2, CNPY2, AL022724.2, USHBP1, RPAP2, IGBP1, LINC02772, ENSG00000279753, ACP5, CRK, EIF4B, ENSG00000175170, CATIP-AS1, VWDE, ARID1A, NUF2, CEACAM3, HTT, SYT15B,
ENSG00000268858, TAF1D, WNK4, ENSG00000279007, AC023824.1, PRECSIT, SERTM2, AP003354.2, AC010325.2, TOM1L1, ZNF33B, ENSG00000227934, AC022498.1, SCGB2B2, HBD, TMEM45B, C1orf159, MTMR3, RPL26P5, CDKL3, PTK2B, AL512366.1, AC004917.1, NTN1, C19orf25,
CCNL2, DSC3, ENSG00000272057, ENSG00000267905, AC025475.1, UMLILO, ATF1, ITM2B, NOC2L, ZNF678, PPP5D1P, AC008667.4, MIMS1, ENO1-AS1, PLCB2, RPS23P10, AP002428.1, FAM242D, ENSG00000260572, IFNGR2, ENSG00000273813, KISS1R, TAF7, ENSG00000230585, AC092675.1,
LOC124902629, HAPSTR1, ANKS1B, VPS33A, NDRG4, SMAD1, BCL2L14, NR2F1-AS1, C3orf80, SPEF2, RPL31P56, ENSG00000270578, SERF2, AC016994.1, PTPRS, ENSG00000279446, RNU6-593P, SRGN, PRKAG3, GPATCH8, AC008522.1, RPL36AP48, FBXL17, FGFBP1, RNU6-1068P,
SPRED3, PURPL, ENSG00000205464, ENSG00000279289, RNU12, HMGA1, ENSG00000167774, LOC124903808, ENSG00000253182, GIMAP5, HSD11B1-AS1, MGA, LOC124904715, HSD17B10, AC120114.2, AC134978.1, CORO7-PAM16, SLC71A3P, RPS15AP8, AC073508.3, NDUFS7, AP000755.2, FAS, KLHL25, ENSG00000214264,
GNB2, ENSG00000232908, CES3, ENSG00000255958, FEM1A, LOC105372424, KIAA1671, MBD1, FLJ30679, MMP1, ENSG00000255190, ZNF354C, AP000936.1, RPL5P11, MIR4463, LOC107985020, AC019254.2, TPMT, ENSG00000264668, NUTM1, SYNE1, IGHVIII-47-1, LINC01924, FANCG, GMPPB,
RNU1-77P, CABP4, C9, CLMN, ZNF471, LXN, ZNF684, LINC01128, FGFBP2, FGD6, B3GALT4, TYSND1, MSR1, AOX1, PCDHGA7, NDC1, SARDH, AC005972.3, LOC100421692, ENSG00000224260, AC018635.2, SLC44A3-AS1, DHRS4L2, MIR4282, TSPAN18,
UBE2Q2P13, PALM, AC016745.2, RPL10A, CDAN1, ADARB1, ENSG00000228624, MX1, STAB1, CHST12, ENSG00000216523, SHE, LRRC2, PREPL, TPK1, CXorf38, AC034102.3, ENSG00000241838, CTDSPL2, ANP32B, ENSG00000227589, MOCS1, P2RX1, TPCN1, YLPM1,
RIOK3, LINC02532, PAK4, BCOR, AC022509.4, FUT4, PPFIBP1, RNU6-820P, TMEM120A, ENSG00000233492, F11, ENSG00000236180, ANKRD24, ENSG00000254699, LIPM, TIMM29, KIAA0040, DCBLD2, PLVAP, LFNG, MIR3936HG, TRD-AS1, SAMD3, RN7SL333P, PAEP,
CCDC93, RTL4, ENSG00000247699, GOT1, ENSG00000235790, DCAF15, ZNF747-DT, KIN, ENSG00000276609, CLIP4, PFDN2, THUMPD2, SULT1A1, TIPIN, FOXL2, CHCHD2, RNU6-236P, MOB1A, ARFGEF3, NCAPG2, CCDC144NL, RAD23B, UNC93B1, DISP1, TTLL12,
EXOSC6, MUC20, SORBS2, LINC02201, IFT22, BEAN1, ENTREP3, TRAF3IP3, LINC01611, AC063962.1, CYP4B1, SNAP25-AS1, RPS6KA5, TOP1, AC010504.1, LAMTOR2, CISTR, C4BPB, LOC100507053, MIR124-1HG, SMPD4, MBD5, CDC42EP3, STX5, EPN2,
CEP97, ENSG00000185319, ZFC3H1, SNORD18A, RN7SL822P, AGPS-DT, HOXC9, ADCY3, LOC100533728, ENSG00000253929, HIPK2, GPER1, ENSG00000226944, ENSG00000273179, ZNF385C, ENSG00000270673, CCDC3, KLHL11, EIPR1, AC078802.1, JRK, DCLK2, FAM53A, KIF26B, HSDL1,
POP1, TMEM144, ENSG00000248515, HPCAL1, ENSG00000267452, SPATA22, FBXO4, INAFM2, TRIM46, PSMC3IP, TMEM54, ENSG00000237848, ENSG00000253355, DTWD1, RRP7BP, RNU2-60P, ENSG00000230681, AC091965.1, CNPY4, ARHGEF26-AS1, AC119396.1, RMDN2, AL121655.1, MAGT1, TCTN1,
LINC01275, ENSG00000257953, SAP30BP-AS1, CLCA2, ZNF581, CCT6P3, NOP56, AP000873.3, MINDY2-DT, RNASEH2A, GGT1, AL157813.1, ENSG00000251550, CUTC, NME7, ENSG00000255672, SF3A1, TMEM179B, AC113139.1, LINC02209, SYT5, ENSG00000227195, ENSG00000248766, CP, CTHRC1,
MYDGF, SSNA1, ENSG00000223458, PLAUR, ZNF407, ENSG00000272994, SLC25A45, C22orf39, LRRK1, RFC4, PHYHIP, CYP51A1-AS1, ENSG00000259621, C1QL4, ENSG00000261071, ATP8A1, SYT9-AS1, AC093677.2, CEP85, ENSG00000272476, ENSG00000231027, CIB4, CHCT1, ADD3, PLD3,
CHAMP1, TENM4-AS1, ELOVL2, METTL23, ENSG00000279320, ENSG00000253172, ENSG00000279040, TOPBP1, DDX19A, ENSG00000267144, OSBPL9P3, SMAD4, ZFYVE26, ENSG00000233455, ENSG00000259572, LPA, ANKRD17, ANKRD49, ENSG00000254240, SIRPB1, ZBTB8A, AC009411.1, AP1G1, ZIC4, GBP4,
PPM1H, AKAP2, ENSG00000250762, SLC39A14, ZC3H12A, GXYLT2, NXPH4, ZNF317, TRIB3, ENSG00000279035, MRGPRX9P, DAW1, C1R, ENSG00000234816, ENSG00000264031, DDN-AS1, LOC107985876, LOC124902453, HIRIP3, SPAST, VAC14-AS1, NACA4P, HEATR1, REL, MFSD8,
ARSA, TPD52, CERCAM, HEXIM2-AS2, RPL7P49, AC027045.2, EMC10, ENSG00000229944, OR52Q1P, SNORA68, COG1, DEFB121, TGM2, LINC00974, LINC01592, AC073046.1, VIM-AS1, PIN4, ICE2, ENSG00000273784, MAP3K7, ENSG00000240338, TMEM97, CYB5D1, ADORA3,
FYRD1, RAB1A, CFAP99, SUPT4H1, KLF18, VAMP7, ENSG00000182621, AP1S3, AP003064.1, AL021707.4, POR, NARF, CYP2E1, HEXIM1, NOLC1, AC016257.1, DSC2, AC078795.3, CD5L, ENSG00000115239, ENSG00000224352, ADAM22, DDIT4L-AS1, ENSG00000272455, ENSG00000230165,
EZH2, SKOR1, ENSG00000280229, FLII, SP4, IGFL2-AS1, SLC35F3, FBP2P1, ENSG00000253702, KLRB1, ENSG00000273047, UNC5D, APOC1, ZNF100, LRRC49, ENSG00000234775, TPTE2-AS1, PEX19, RNU1-84P, DGAT2-DT, NCMAP, ZNF207, UBE2L5, ABCC2, ENSG00000186448,
MTATP6P24, C3orf18, GOLGA1, CEP128, SIGLECL1, NALT1, AL160408.4, TRIM29, EXOC6, SYAP1, ENSG00000234614, PRNT, FLNB-AS1, WDFY4, LPAR1, MRPL49, TFEC, ENSG00000264488, SLITRK1, PSMA1, ATP6V0E1P1, ITGB1, ENSG00000259060, LOC124902995, ZC3H8,
LAMB2, CCDC28B, C7orf25, ZMAT5, ADPRHL1, IL17RE, LINC01606, ZFR, OR4C1P, SAMD10, AL137009.1, OSER1, CLDN6, AL356108.1, IGHV1-3, ENSG00000253669, MT-TT, AL158832.1, VWA8-AS1, LPIN3, DLGAP4, PITRM1, AC126763.1, SSR4, NOP58,
SREBF2, SNORA44, CSF2RA, LINC02724, ENSG00000229254, AC099811.1, AC090948.1, NOPCHAP1, TMPO-AS1, MARCOL, LYST, AC023511.1, RNU7-3P, MIR2053, TCAP, FAM117B, FIBP, IDE, ANKRD7, ZNF605, LGI3, MMS19, MRPL30, CLEC5A, ENSG00000229052,
AL357314.1, TTK, ENSG00000227543, RNY3P3, OR6R1P, MAP6, MT-CO2, MSC, AC093206.1, IRF2, SNORD36A, CXCR3, PTGES2-DT, JAK3, GABRA1, AC007881.3, VPS50, PLEKHM3, MRPL27, ENSG00000256826, ASPH, CTF2P, LINC01962, ENSG00000231369, XK,
Z95331.1, MOSPD2, TFAP2E-AS1, ENSG00000273015, AMIGO2, SCN11A, ZC3HC1, CFAP52, ENSG00000227245, MIR152, DGCR8, AIDA, SIGLEC6, TBC1D5, IGHVII-15-1, MROH1, LRRC8E, APPL2, PCNT, NIBAN1, COL9A1, LCA5, SLC5A6, ENSG00000253477, HSPA7,
KCTD13, ENSG00000255723, SIGLEC10, ENSG00000233038, PPP1R26-AS1, POMT1, ATG16L1, PSAT1, SELENOS, AC108025.1, HACE1, STUB1, MTND6P11, ENSG00000177738, S100A9, PRCD, DNAH9, SLC17A5, C6orf89, E4F1, SOS1, SAXO5, SLC1A7, ROPN1L, VPS26B,
MANCR, MED22, ILK, KRT19, GPR107, ENSG00000267002, RLIG1, DLX4, SYNGR4, ENSG00000202360, ZZZ3, LINC01990, RPL31P5, ENSG00000253981, P3H1, CMKLR2, IQGAP1, LYNX1, ENSG00000274569, HECTD4, ENSG00000218976, ENSG00000233937, ENSG00000200091, PLEKHM1, VCF1,
AC104521.1, CA13, BRSK2, STAM2, SNN, RNF32-DT, INSYN1, LOC124904802, AC099343.2, UAP1L1, DCTN4, CPSF3, MRPS27, EPC2, ENSG00000259867, TMEM150A, MTND2P32, MOAP1, BUB3, C1orf74, COX6CP7, ENSG00000234476, PRDM2, DNAJB11, MIX23,
UBL7-DT, MCAM, RNU6-993P, RANBP3-DT, SLC35C1, CCT7, ENSG00000254680, MIR7111, ESR2, UBXN6, HPGD, CNST, ENSG00000259747, ENSG00000240761, ZNRF3-AS1, NLRC4, CDCP1, LOC105378933, FBXO34, AP003969.1, GJC1, AC090023.2, PDE4A, GRPR, ENSG00000273297,
CLEC16A, LOC124906685, DYNC1I2, NOL9, SMARCA4, ENSG00000230155, SUCNR1, APOBEC3C, NAA50, EP400P1, ENSG00000272053, AC009093.4, MIR4424, ENSG00000266153, WNT5B, PJA1, MCHR2, CENPF, ENSG00000254621, AC006581.1, TM2D2, SNORD116-22, ENSG00000270591, HINFP, ZNF230-DT,
TMEM235, AC233992.3, RPGRIP1L, SZRD1, ING5, MIR4457, FMNL3, ENSG00000235888, MDGA1, TUBD1, NCEH1, DCUN1D4, CCNB1, ING2-DT, ENSG00000229546, PGK1, DEFB118, MCL1, MIR4471, RUSC1, H1-10, CCL19, MIR486-1, ENSG00000203804, AC083880.1,
KRTAP12-3, LINC02028, MEPCE, NSUN3, AC015802.4, ENSG00000260209, TMEM147-AS1, SLC35G1, RPL27, ENSG00000236580, ENSG00000260338, AL732314.6, SEPSECS, ANKRD36C, VIRMA-DT, ACTRT3, FCGR3B, PIK3R1, NTNG2, RNU6-14P, PKNOX2, NKIRAS2, LINC02851, MED24, CHMP4B,
MTND5P4, RUFY1, ZNF160, RNA5SP242, MIR4322, WWC1, LOC124904048, SNAI2, SLC17A6-DT, Z93930.3, ENSG00000214796, MIR200B, AL078581.3, HAPLN3, LINC00540, ANK1, RNF32, ATP1A4, RNF216, ENSG00000260729, CPLX3, ENSG00000269181, ENSG00000224157, LINC02955, VPS37A,
C19orf38, DOK2, H1-6, EXOC4, CFL1, FAM151A, LINC01564, CAPS, PML, CEP78, ENSG00000267191, TASL, RN7SKP151, RNA5SP181, ALKAL1, RN7SL435P, GPRC5C, AC104445.1, AC004069.1, ZNF37A, TDRKH, ALDH3A1, TPRA1, CLMB, SLU7,
ENSG00000271537, IL5RA, RAB6A, ENSG00000235848, SNX6, LRRC46, PPP3R2, FIP1L1, ENSG00000248668, SMG8, LMBR1, STK36, WASF2, ANKRD13C, TEX14, BBS7-DT, FASTKD3, ENSG00000276185, LOC105372040, LRP11, ENSG00000274884, LRP5L, NLRP11, ENSG00000279791, ENSG00000238344,
ZPLD1, CHMP4C, CNOT4, AL138762.1, AC073314.1, ZNF816-ZNF321P, IFT122, YAE1-DT, SLC29A1, LINC00659, ACADSB, HOXA5, UBA3, COCH, DGKB, HSPA1B, RC3H1-DT, AGO1, RAP1GAP, TOP3B, CFLAR-AS1, BMS1P4, MCPH1-DT, RAP2C, LOXL1,
ENSG00000279174, FAM170A, SPG11, SNORD101, OTUD3, MIR5693, MAST3, SAMD14, TES, PRSS22, ENSG00000267760, RNF123, ZNF799, ZRANB3, SPATA12, ENSG00000254780, ZNF667-AS1, HOMER1, KCNE3, LOC100289518, AC025430.1, MIR548X2, ENSG00000252410, IGLV1-47, NANOS3,
ITPRIPL2, EIF3K, MCM3, LINC02236, IPO9-AS1, LETMD1, AC112236.2, ACCS, TRANK1, UBAC1, ENSG00000229596, ERC1, PCDHGA10, LOC102723566, RASD1, GDF3, ST8SIA6, TLE6, RN7SKP168, ENSG00000269373, PIM2, AP3S2, SALL2, GLRX5, AC125421.1,
PDLIM4, SCAP, SNORD72, BX255925.1, KC877982.1, ALAS2, DHDH, DIP2A, LINC01531, TMEM200A, APOC3, ADNP2, FITM2, HECW2-AS1, RILP, EDEM2, ENSG00000235924, OSTM1, GSDMA, ZNF286B, PUS7L, ENSG00000277599, TMED7-TICAM2, LTA, RN7SL241P,
ZNF185, RBM15, PARP10, MIR1249, ENSG00000247381, ENSG00000273571, MACC1, ZNF138, AC012178.1, TNXB, ZNF597, CREB3L3, ENSG00000230313, ENSG00000226822, GPR35, RTP4, LGALS1, RPS15AP1, PCSK9, AC018926.1, DENND6A-DT, PLIN3, ENSG00000248740, NUP43, LINC01262,
ENSG00000282206, NAPSB, C1QTNF1, MTCO1P40, INTS7, SPAG1, RPP38, ENSG00000256196, LINC02944, PRXL2C, FGF10, IKZF3, SEMA3B, ENSG00000283023, SIRT4, SNX24, NDE1, STK32B, MAP6D1, PSMC1P10, AC007686.3, ADAMTSL1, AC067852.3, SPPL2A, ENSG00000226329,
ABCC3, MAPKBP1, JTBP1, BAIAP2, CBL, CCNB2P1, SLC9A6, ZNF577, LIPT2-AS1, CDCA4P3, HLA-DRB5, THRAP3, ASF1A, PLEKHM1P1, AC011601.1, ZDHHC7, RASSF2, RNU6-36P, RAB20, TBC1D20, FASTKD2, DNAJB2, TULP1, C11orf52, EYA3,
SLC41A3-AS1, MT-TF, SUGT1P4-STRA6LP, NRDE2, MIR802, SLC39A13, NUSAP1, FBXO42, AC138466.1, BTBD19, FJX1, ARHGAP5, MCTS2, AC022784.6, AL132857.1, PRCP, SEC14L6, DYNC1I1, STRIP1, CEP41, PPP1CB, ENSG00000215197, CRYL1, ENSG00000280607, STAT5A,
ZNF771, TGM5, ENSG00000270562, ADGB-DT, PUF60, ENSG00000233674, SEC14L5, PACS1, MIR762HG, ENSG00000283064, CYB5R3, NKAIN3, ENSG00000228626, ENSG00000273299, LMAN2, PDGFRL, RNU7-105P, MIR145, INPP4B, ENSG00000280331, SNORD13P3, MIR3681HG, OXCT2, LOC105372710, ENSG00000258531,
GRK1, PLEKHG3, OST4, CYC1, OAZ2, GPR37L1, PRPF40B, ETNPPL, ENSG00000262660, UAP1, KCNA7, WASL, SMPD4P1, SARS2, RIIAD1, TFPI, ZNF428, WDR11, GOLGA7B, ENSG00000273908, HARBI1, PLEK, OR13C9, LPAR3, NDUFA9,
TENT5A, MIR4316, ENSG00000254406, TSPAN2, LINC02704, MAP3K6, THBS3, LINC00574, RPS18P3, MIR4435-2HG, ENSG00000248121, LOC101927259, ENSG00000265614, ENSG00000249494, ITGB3, RNY3P1, LIX1L, IER3IP1, Vault-3, RNASEH2C, PTBP3, DCLK1, AC025257.1, TRAPPC5, TULP3,
LINC02777, CDH12, GLIS2-AS1, ENSG00000183308, AC079210.1, PSMC6, RALY, ENSG00000254762, AC009154.2, GSTM5, MRPL46, ENSG00000271333, AIRIM, AL158817.1, HMCES, MFAP2, RND3, ENSG00000234397, ENSG00000214646, MIR6068, ABCA5, NDP-AS1, RARRES1, KATNIP, PTPRQ,
AP002761.4, AC121338.1, ENSG00000224337, AK7, CAPN1-AS1, POLR2J2-UPK3BL1, ACBD4, CCND3, ACP3, BAZ2B, PDXK, NOM1, UNC79, SP3, EIF4BP4, H2AC25, SPCS2, NSMCE1, SUPT20H, GALNT7, ENSG00000226212, MAFB, TSSK2, ANAPC4, RNU5E-1,
LOC124904795, ENSG00000269966, ENSG00000251131, ENSG00000258623, SNORD62A, MIR5706, PPM1A, COG8, PHF5A, CHD6, PRH1, GREB1, DIS3L2, RPS12, ENSG00000274430, ZNF18, C1GALT1, PPP1R14A, MAML3, AC131238.1, LILRA5, SPCS3, AC019131.1, PEX11B, MAP3K1,
PRKCG, RCHY1, MELTF-AS1, TCHH, ERLEC1, AC093523.1, EGLN3, TUSC2, SNORD84, RNU6-160P, AIMP1, AC020765.2, PPIL2, CLDN7, CFAP53, ENSG00000269243, SDHAP1, PRELID3BP5, TRAM2-AS1, ENSG00000250984, IL1R2, PDCD6IP, IL3, RPL18P4, SPART,
WDR35-DT, LMAN1L, WDR81, LIPT1, STK38L, ENSG00000237938, PIK3R5-DT, ENSG00000249359, PLCL1, EXD3, ENSG00000255892, RHPN1, SMPDL3B, HNRNPH1, AC068189.1, MCM3AP-AS1, CHMP2A, ANKFN1, ENSG00000279799, RN7SL89P, AC008050.1, DHX36, UBE2Q2P1, CCL3-AS1, DACT1,
ENSG00000255507, PRPH, ZFP62, SNORD3J, LOC101927040, AP000842.1, AC127521.1, GDI2, POLR3E, MIER2, ACVR1C, ENSG00000253102, AL355482.2, MIR491, ENSG00000254336, RNF213-AS1, LINC00687, RNU6-638P, ENSG00000243766, TTC31, ZNF83, ENSG00000231386, SMARCE1P2, CYB561D2, XKR6,
MIR4462, WDR12, ENSG00000259350, DNAJB12, ETFB, SCD5, ZNF521, ZNF512B, STAT4-AS1, LYZL2, KANTR, LOC100418723, MGLL, SNORA73B, LINC01485, SNORD23, ENSG00000241146, SNORD114-15, LINC01602, FAR2, AC005229.4, CADM1, ENSG00000236269, ENSG00000241462, RPS10,
LOC124904963, ENSG00000241721, CKMT2-AS1, ENSG00000258285, LOC100128770, TFAP4, ASF1B, LINC01960, DERA, MIR6876, ENSG00000248471, LINC00601, ACVR2B, ZNF682, FGL1, GDF6, MICB, ENSG00000200741, GPX1, HAUS5-DT, AP000640.1, MAPKAPK2, EQTN, AC254633.1, TMEM192,
SNORD14B, AP000873.4, STAG3L3, ENSG00000230813, POLM, RSBN1L, ENSG00000227775, LOC124904411, STK4-DT, LUC7L3, H2BC16P, AC093627.1, IQCB1, ENSG00000230400, FO704657.1, ZNF668, EMC4, LINC03057, PEAK3, EPAS1, IMPG1, AC073530.1, PIAS4, ENSG00000236790, LINC01907,
DYNLT5, LAPTM4A, ZCCHC8, BRD7P1, TNFRSF12A, SLC20A2, FENDRR, FTH1P9, FREM3, MUC21, SLC16A10, CCN1, GPR65, MPC2, MAPK7, SENCR, ZNF90, PRR5L, SLC25A14, LINC00302, ITPKC, TMEM246-AS1, CCL5, NAA16, ZNF460,
LINC01751, XRCC6, ENSG00000215790, RPLP0P5, SLC30A3, RNA5SP266, AL589843.1, ZNF506, ENSG00000223745, RGS14, ENSG00000267827, FPGT, ONECUT2, MIR548AQ, AC007638.1, ENSG00000230555, XPO4, ZNF695, URGCP, ZHX3, ENSG00000253390, TMCC1-DT, ANGPTL4, PRPF38B, PSTPIP1,
COX17, EPB41L4A, CLDN22, GNA15-DT, KCNK6, ARF3, GAB3, ENSG00000227203, CD93, AL356859.1, ENSG00000225760, ARSB, ENSG00000213033, ANKRD26, ATAD2B, ENSG00000215811, LINC01280, SCARA5, LIMS2, SLC39A3, H2AZ2-DT, RNU6ATAC11P, EIF2S1, CIRBP-AS1, PLPP3,
SELENON, ZC2HC1C, AP004550.1, AC013549.3, AC245041.2, RN7SL736P, A2M-AS1, YTHDC1, ENSG00000231265, KRTAP4-3, ENSG00000254601, NOX5, POU2F2, HERPUD2-AS1, LTBP2, SMIM20, ENSG00000151327, TP53BP1, CHRNA3, STARD6, SLC2A1, RETSAT, LINC02328, ARHGDIB, JPH4,
ENSG00000256803, TPR, GINS2, VPS8, MUTYH, ENSG00000213673, HOXA4, PPP5C, TARM1, CHRM3-AS2, GIHCG, TSPAN8, ENSG00000279841, BLTP1, AC012038.2, SLC9A4, TTC36-AS1, TRIO, ENSG00000227179, ENSG00000261427, RPL31P42, RNF213, KEL, AC067930.1, TMCC1,
HLA-B, ZBTB18, PDLIM3, ENSG00000265815, KIAA0930, ENSG00000261092, ZNF548, AP001880.2, CUL4B, AC010319.3, OR6E1P, SLC9A9, ENSG00000259700, ARID1B, ENSG00000259595, SIGLEC15, ENSG00000214121, GTF2E1, DCSTAMP, PPP1R26, PKM, PTRH1, RBM8A, ASB1, RPH3AL-AS1,
FRMD1, ATAD3A, FBXO38, SNORD59A, LINC02363, LDLRAD3, C5AR1, AC100835.1, AC090826.2, CASC18, MALSU1, ENSG00000227514, NRCAM, H2AC8, RNA5SP283, CCR5AS, LINC00662, ENSG00000265798, AC021785.1, TMEM106C, GSTP1, BCL6B, TRAJ13, SLC37A1, SLC15A1,
TRIM35, MMD, AC124276.1, R3HDM2, CLN6, INAFM1, BIN3, ZNF655, RN7SL55P, GUSB, NFYA, TTC28, ENSG00000256100, ARAP2-AS1, ATP5MG, SRD5A3-AS1, EMX1, VASH1, DGKH, TJP1, C11orf98, LINC02572, GSAP, ERCC8, MIR6126,
ENSG00000251614, LOC100419928, AC093503.1, UCN, ENSG00000230690, SMIM29, GNB1-DT, BACC1, NKAIN4, MCF2, ENSG00000277542, MIR3663HG, RAD9B, ENSG00000262097, ENSG00000255342, DUSP15, LINC01266, ENSG00000277112, ZNF510, KDM7A-DT, RN7SL308P, ZNF34, H2BC7, SLC2A1-DT, TXNRD1-AS1,
SETMAR, RSBN1, SNORA4, IGHV3-74, PKDCC, ZNF730, NR1H3, MTCL1, VN1R99P, COL7A1, VNN1, COLEC12, ENSG00000282996, RPE, CAMSAP1, ATAD1, PIK3R3, FBXL5, LINC01043, AC107029.2, SEC31A, AC063979.2, Z99572.1, SLC39A6, RASAL2,
ENSG00000231018, SH3PXD2A, RMI1, RPS8P9, ENSG00000251433, PCGF5, NRL, IMP4, C6orf141, TCF12, NCOA4, TRAF1, TXLNA, INSIG1-DT, CCDC192, ENSG00000235645, ENSG00000227486, RTF1, AC233280.1, ENSG00000235411, UBL7, NFIA-AS1, ATG3, ENSG00000258971, EXT1,
SCN2A, ENSG00000273472, ENSG00000232546, CA2, AC010335.1, CAMKMT, TPST2, FAM111A, RNU6-1109P, MAX, FTO, COX7B, AC025187.1, MT-TI, RPL31P50, ARMC2, MIR378D2HG, ENSG00000225506, B9D2, SLC12A9-AS1, ATP2B1-AS1, ENSG00000277511, DBF4, AC079385.2, FEV,
ZNHIT3, PDIA6, PILRA, YEATS4, AC009127.1, LOC124900240, EHBP1L1, RN7SL808P, SLPI, ENSG00000233691, PDZD11, IGLV1-40, TMPRSS5, MRPL58, RPS5, PPP4R3B, ETV7, CUL2, MIR6854, CAMTA2, CNTRL, HTR1E, ENSG00000279628, GULP1, NUTM2A-AS1,
COQ8A, C17orf107, AC008734.2, CEP164, MCMBP, GPR82, ZKSCAN7, GALNT16, ENSG00000250938, COXFA4L3, C1QB, ENSG00000228236, MYPN, MMP24OS, TAPBP, MDK, RBIS, FAHD2B, PAQR9, BTRC, MPHOSPH10, ENSG00000219201, TWSG1-DT, IFITM10, RPL35AP3,
TSPAN6, MIR4659B, MT-TK, ZNF783, CA11, CPTP, ZNF835, MYH10, SPART-AS1, CLASRP, ENSG00000250299, RNU6-1276P, CD44-DT, RIOK1, ARFGAP1, CEACAM4, ALDH3B2, CYP19A1, TCP10L, DMRTB1, YWHAQ, CXCL9, AKAP8L, MIR7153, SOX13,
ZBTB24, FOXP1, ENSG00000280129, DCAF4, PGC, NRXN1, CSKMT, DNAJC21, ENSG00000242307, RIOX1, ETV3L, ENSG00000259130, PIGS, MRPL2, SLC7A11-AS1, PRRC2C, RNU6-1262P, RASGRF1, ENSG00000279789, ELMO1, LOC124900538, AP005432.1, SMR3B, SNRNP70, CTNNAL1,
C20orf141, NUMBL, TNFRSF8, EPHA3, RNU7-65P, ENSG00000262316, SMIM19, BRD1, ZNF213, ZMYND8, ENSG00000279965, ENSG00000268088, MIR6835, CLEC17A, ENSG00000224459, TMEM156, DNAJA1, ERFE, ENSG00000234705, MTRF1L, ZBED5-AS1, IGHV3-54, SEMA6C, MIR5695, AC078789.1,
NIBAN2, RASSF1, HES2, GMDS, MIR193A, MAP3K2-DT, AD000671.3, RFFL, SPX, SPINDOC, ENSG00000248092, GCKR, PEA15, CARNMT1, SORCS2, ZNG1E, LIPG, EIF1, ACLY, RN7SL252P, SRP72, TAOK3, KCTD3, DDX11L10, SPDYA,
SARAF, ULBP3, YY1, CDH1, NKAPD1, TINAGL1, SNHG26, SLC49A4, AAR2, TUBAP6, NFE2, C10orf88, H3P29, DDX11L5, SLAIN2, ABCD2, SAR1B, TIMD4, ENSG00000248493, CDK1, LRRC7, ZFYVE9, PRPF8, ALDH1B1, CFHR5,
ENSG00000280078, LCN6, APH1A, NDUFS2, CHP2, CNTNAP2, SRSF9, OXER1, RBM10, MIR3124, ENSG00000279339, C12orf76, PIP5K1A, MGAM2, UFD1, IFT38, TSEN34, RPL21P24, IQSEC2, CUEDC1, HDGF, GPC4, ZNF681, CLEC4G, SRP14P5,
ZBTB12, ENSG00000260669, LRRC47, MDP1, EAF1, AC018653.1, ATP5MGP7, ENSG00000283590, GPD1L, TCEAL4, POMK, NDUFS3, PRKD1, APOL6, CNP, POLR2I, HPYR1, MTCO1P6, LINC00052, TAPBPL, TMEM126B, ATF3, ENSG00000197943, RPS3AP6, SEC22A,
ANP32A, CCDC121, SLC7A2, GJA4, FAAP100, PWWP2B, FAM133B, COMMD3, EXOSC10, ENSG00000237092, CDNF, TRBV6-3, ENSG00000273137, ENSG00000227036, RAB11FIP2, SLC30A2, ODAD3, AL391262.1, LOC101927609, CHST14, STIMATE-MUSTN1, HCCS, LAIR1, ATRAID, ETS1,
TECTA, LINC01581, NDC80, RASSF8, ELP5, C8orf34-AS1, CTU2, AC007991.3, WDR13, AC145285.6, WNT10B, ARHGEF9, AC008438.2, IBTK, DCAF6, WRAP73, CCNB2, FAM89A, PIK3CB, ENSG00000224322, UBE2G1, AL160408.2, GALT, SEPTIN7P2, ZNF10,
PELP1, TMEM63C, B4GAT1, ST8SIA5, ZNF284, SIGLEC9, SKA3, ENSG00000225693, PYGO2, RN7SL123P, ENSG00000221990, DDX42, HRAS, RAB10, AC012615.1, FCGR3A, NSF, FGD4, SLC4A5, NFATC2, GABRB3, PDHA1P1, TESC, ENSG00000236277, MIR877,
ZNF511, LOC100507562, AK9, AC006460.1, ZNF282, SLC35E3, AC068389.2, RAP2B, MLXIP, AC011445.2, RNF186-AS1, ZNF19, KIF23, SMURF1, TRIM24, SENP8, NES, RPL31P29, ME1, ENSG00000198526, ENSG00000224548, ENSG00000256155, CARD6, ZNF251, TM4SF4,
CMTM7, AAMP, FBXO21, MCUR1, MNX1, MRI1, ENSG00000177418, ENSG00000251249, EFCAB6-DT, BLCAP, OR13G1, ZFPM1, DTYMK, HELQ, ENSG00000234689, AL034548.1, CD38, PVRIG, PNPLA1, AC067817.1, ENSG00000280247, LINC01354, ANKAR, KTN1-AS1, ECM1,
ST7-OT4, THSD1, DNAI1, ADI1, SLC7A5, APOL1, MGAT5, ENSG00000004866, ENSG00000235369, POMGNT1, KLHDC8B, CAMSAP3, HYLS1, NDFIP2-AS1, AP001267.4, ENSG00000232027, AC092279.1, KHDC1-AS1, NUDT14, PLEKHA1, IDH3G, ODF1, ENSG00000264187, DNAJC5B, ENSG00000151067,
PPP1R14B-AS1, RPL23AP7, RMST, BRD3, HAPLN1, FAM124B, MUC1, MIR142HG, SHROOM3, FAM220A, HEY2-AS1, ENSG00000269145, ZNF154, AL596094.1, CIB2, NNMT, NFKBIA, AL132655.1, ENSG00000257341, ABCA9, MLLT1, PLA1A, MEMO1P5, ENSG00000263620, ANKIB1,
DNAJB6, AL592166.1, LACTB2, AKT3-IT1, RNU4-61P, TRAIP, TPRG1LP1, ENSG00000277941, MRPL28, KLF5, SORD2P, MAN2A1, TGFBI, FZD2, AC011481.1, ENSG00000261220, ENSG00000229747, AL844908.2, NLRP12, ZC3H11A, PLS3, OSBPL7, HNRNPD, PARP4, LRP1B,
GBA1, ENSG00000257582, ENSG00000234685, H2BC18, RNU6-1219P, RN7SKP56, ATP6V1E2, OR5BA1P, HMGN3, ADGRA2, ASNS, TRIT1, USE1, STAT4, ENSG00000270837, ZNF790-AS1, SIGLEC14, RBAK, GEN1, DNAAF6, AL138831.2, SMIM7, AL050403.2, AC104640.1, AMIGO1,
FHIP2B, CCDC39-AS1, ZCCHC18, S100A12, AJ009632.2, ENSG00000261439, FOXC2, TRAK1, RNU6-169P, RNA5SP303, LINC00462, LINC01516, PGCKA1, KIF25, ST13P12, ETV6, ENSG00000269646, PLA2G15, H2BC12, H2BC26, RPL9P10, MIR22HG, S1PR1, AP006621.1, RBM22P3,
ADO, H4C11, SSU72L6, ENSG00000237719, RBM26-AS1, TACC3, MAP4K5, TNFSF10, UNC5A, AC087239.1, MMP14, FGF3, GORASP1, ENSG00000272250, SPMIP4, RGS9, ISOC2, CGB2, TTC3, ENSG00000238063, CNTNAP5, AC090260.1, DENND6B, AL157888.1, CHCHD1,
AHI1-DT, LINC00838, LINC00513, ESPN, LOC100533677, ENSG00000242675, TMEM184B-AS1, SNORD49A, ENTPD1-AS1, GORASP2, PRTG, CASP8AP2, AURKAIP1, IFITM2, BPI, RSPH4A, CHRM5, REST, MIER3, CCDC83, ABCB11, ENSG00000251461, TMSB10, LRIT3, ENSG00000279781,
RN7SL167P, GSTA9P, ENSG00000232725, GPR31, VAMP4, BST1, CHURC1-FNTB, AC000035.1, AP002907.1, PPFIA4, DPY19L2, DNAJC17, UBE2K, ATF6B, LINC00528, SLC25A6, ENSG00000229559, SRSF12, GP1BA, ENSG00000253800, DHODH, ENSG00000261612, LOC102724594, RAET1E, RNF212,
PXT1, DYNC2I1, CCR1, AL023803.3, GNAS-AS1, WDFY1, ENSG00000268230, AC023078.1, SCGB2A1, ENSG00000237964, GCSAML, NQO2-AS1, PCDH20, ENSG00000249407, AF107885.2, EHMT1, ENSG00000269800, PRKACB, CCNB3, ZBTB33, SSC4D, DCAF1, AC007950.2, LINC00467, APMAP,
AL157938.2, CHKA, ENSG00000232080, ENSG00000224988, RPS7P5, ENSG00000253512, OR7E91P, ENSG00000235785, ENSG00000237298, YIF1A, CDK10, TMEM44, ENSG00000253394, TNFRSF13C, ZNF805, MNS1, AC010425.1, SNHG20, MIR511, ENSG00000253582, PCYT1A, MIR6781, SMPD4BP, CMTR2, NDUFB5,
SLC2A3, SPTBN1, LINC01775, ALPP, ENSG00000230958, ENSG00000213509, ENSG00000232947, DDIAS, ENSG00000268869, LRRTM2, RPL36AP11, AL392089.1, GMNN, AC015795.1, ZNF502, ENSG00000260350, AURKB, TRAV32, ECPAS, SLC12A5, AL137002.1, ATF7, ENSG00000248727, LEO1, PPP6R2,
MFAP3, MIAT, LINC01694, AC007563.2, GFER, CHCHD10, TRPT1, CCDC97, LINC01708, DSG4, ENSG00000250038, C14orf39, ENSG00000229749, SET, AC013733.1, SP1, H2BC9, MAPT, TMEM132D-AS1, GAA, CDC23, CCDC175, TSN, ENSG00000280893, FBXO33,
SPARC, LMTK3, ANKRD16, ZNF571, SDK1, ENSG00000237525, IKBKB, PITX1, MAP1LC3B2, OGFRL1, IL7R, TOB1, SGPL1, MSRB1, ZNF280B, Z82244.2, ZCCHC17, RPL9P16, ABI3BP, UFM1, MT-TS2, KRABD5, S100B, ENSG00000250027, OSBPL9,
SMIM2-AS1, ZNF391, ANKUB1, AC135050.5, MIB2, ZNF530, MRPS9, IFT88, PTMS, ATP2A1-AS1, APBA3, PTTG1, PUM3, ENSG00000272663, KCNH3, BSX, AL592295.4, DUSP3, PTPRVP, SCNN1G, AC022916.1, RNU4-62P, BFSP2, ENSG00000234922, CCDC169-SOHLH2,
PPP2R1A, C11orf71, EEF2K, ASPG, OTUD1, RSAD2, AKR1A1, ENSG00000204060, ZC3H15, SMG5, SYNJ1, ZNF837, MARCHF3, JAKMIP3, C1QTNF1-AS1, WDPCP, CRYBB2P1, ENSG00000279352, DHRS4, AC096649.1, DYNC2I2, ENSG00000260682, ENSG00000239881, FABP5P3, SLC25A44,
AC007556.1, KCNH1, NPLOC4, H3P32, ENSG00000237970, NOP53, AC103876.1, TFAP2A, MBLAC2, MBNL1, TNFAIP1, LOC107984918, SKA2, ELOVL7, SLC36A1, AL109954.1, LOC102723896, PTGR1, RFX5, RPL5, SNAI3, SPAG9, DICER1-AS1, CARD19, IGHV3-21,
ENSG00000226747, ZNF45, CD84, LIN54, AL121790.2, OR10Z1, ENSG00000283491, DNAJC8, ENSG00000262304, RAB4A, HEATR5A-DT, AC011816.2, WNT11, PLAU, SETD9, RPS3, FAABTP, PDLIM5, ENSG00000230185, ACP2, KDM6A, SNORA35, DNAAF4, BTG3-AS1, ENSG00000275348,
ANKRD11, SLC25A23, SNORA71D, ENSG00000224094, ENSG00000232391, AC022007.1, ALKBH6, RNU6-999P, ENSG00000280360, CDC42BPB, DNAJC18, RAP1A, ENSG00000254887, BRD10, ENSG00000179082, SMCR8, SAMSN1, ACOT2, FSD1L, LINC03021, MICOS10, GDE1, NAA15, AC011726.3, RELCH,
TUT7, ENSG00000232412, RN7SL531P, HMGCS2, WDR5B-DT, LINC02434, GPR108, ENSG00000237874, NHERF1, ENSG00000258527, CENPV, LOC101928372, MYZAP, KLHL8, SULF1, ASH2LP3, ATP11A, UQCRQ, ENSG00000279605, KCNIP2, DNALI1, LPCAT3, ENSG00000280042, NR0B2, NECAP2,
ENSG00000236352, RNU6-387P, ENSG00000258665, SNRPC, SIGLEC5, KLK6, ESYT3, MIR2054, STARD13, ENSG00000272822, CDKN1B, AL162713.1, EAPP, ENSG00000264186, COL6A5, PPP1R10, AC080038.2, SIX6, GSTCD, ENSG00000253852, QSOX2, KRT13, CLEC10A, GCC2-AS1, ZNF587,
RN7SL688P, DEPDC5, OPN5, IGKV6D-41, LSM3, NDUFAF5, CDYL, AL117378.2, CELF2, CADPS, EXOC5, PARGP1, IREB2, ENSG00000250644, SLC25A4, AF099810.1, ENSG00000224834, MROH7, ENSG00000257896, MIR4665, DLGAP1-AS6, LOC105369147, HSP90AB1, ENSG00000224307, TIGIT,
RNU1-75P, IL10, CEPT1, ZEB1-AS1, TNFRSF10A, SNORA61, ARL11, RPS2, LINC00454, ARMC12, PRRC2B, WDR59, SAMD9, CD53, AL442128.2, HENMT1, SRSF11, SNRK, ECE2, PBDC1, SNORD22, LOC107984365, ENSG00000261635, RNU1-119P, SRFBP1,
AC099521.1, IDUA, RNASE11, ENSG00000260007, FXN, BCL11B, ROBO1, EIF2B4, POLR1HASP, AC007250.1, ENSG00000230980, RPL5P19, AC025918.1, RASSF3, MIR205HG, AC103808.6, CLDN8, RNU4ATAC8P, ZPBP, SVEP1, ENSG00000272762, SDHAP3, E2F8, AL356441.1, TMEM209,
ZNF346, PDE7B, KLF13, MED13L, VN1R106P, LOC124900275, NUDT12, AF015720.1, CCDC85C, ENSG00000279146, GATA6-AS1, ENSG00000260213, ENSG00000280187, CFAP100-DT, SLC27A3, GAPDHP50, CIBAR2, AC022306.3, RNA5S13, ILF3, MIR1284, SANBR, CLECL1P, AC012676.3, MIR924HG,
ENSG00000273106, RIN2, ENSG00000237758, AC100830.2, SVIL-AS1, SRD5A3, ENSG00000198211, SNX21, MIR4483, LARP4, POLR2G, HELZ, LINC01704, PTPN2, ENSG00000226905, MICOS13, ERCC5, RDH13, RN7SL732P, PRRT3-AS1, MIR181A2HG, SPIN2B, GTSE1-DT, MEIS3, LINC01353,
HSPA2, ENSG00000228350, ULK4, TTC9B, TIGD2, MT-TR, MIR216B, ITGB4, FSCN2, SNORD7, DTL, NXT2, ABTB2, CIMAP1B, KCNB1, ZNF585A, USP27X, TNFSF12-TNFSF13, PLK4, BLVRB, CCDC137, ENSG00000234425, PER3, YWHAH-AS1, RS1,
OPRM1, ENSG00000276627, CLVS1, ENSG00000248696, LOC124900246, ENSG00000260519, ENSG00000229815, SGK3, RPTOR, RN7SL342P, MMP2, ENSG00000225850, ENSG00000271002, NUAK2, VMAC, AC025946.1, AP000347.2, AL359792.1, KRT17, KSR1, AC097713.1, B3GNT4, RPL21P74, ZNF234, SURF2
